# Caffey disease

Organism: Mus musculus
Source: Alliance of Genome Resources disease annotations
Evidence codes: IEA electronic annotation

A bone inflammation disease that causes bone changes, soft tissue swelling and irritability in infants. The disease has been associated with COL1A1 gene. It has symptom soft-tissue swelling, has symptom bone lesions, and has symptom irritability.

Associated genes (1):
- Col1a1 (collagen, type I, alpha 1): implicated via orthology, IEA based on COL1A1 (Hsa)

Further genes annotated to more specific terms (2):
- Fam111a (family with sequence similarity 111, member A)
- Tbce (tubulin-specific chaperone E)

Identifier: DOID:4257
Synonyms: Caffey De Toni Silvermann Syndrome; congenital cortical hyperostoses; cortical congenital hyperostosis; Familial Caffey's Disease; Familial Caffey Disease; Familial Caffeys Disease
Parent terms: is a hyperostosis; is a osteochondrodysplasia; is a bone inflammation disease; is a Infant, Newborn, Diseases
Child terms with annotated genes: Kenny-Caffey syndrome (2)
